granulosa cell tumor
Mus musculus, Rat Genome Database disease ontology annotations

A sex cord-gonadal stromal tumor that has material basis in granulosa cells and arises from the sex cord stroma.

Identifier: DOID:2999
Synonyms: cancer of granulosa cells; Granulosa Cell Cancer; Granulosa Cell Cancers; granulosa cell neoplasm; Granulosa Cells Cancer; Granulosa Cells Cancers
Parent terms: is a sex cord-gonadal stromal tumor; is a ovarian cancer
Child terms with annotated genes: testicular granulosa cell tumor (4)
Evidence codes: IAGP association of genotype and phenotype; IEP expression pattern; IMP mutant phenotype; ISO sequence orthology

Genes annotated directly (24):
- Smad1 (SMAD family member 1): IAGP PMID:17967875
- Amh (anti-Mullerian hormone): disease progression, ISO PMID:19359032
- Vegfa (vascular endothelial growth factor A): ISO PMID:19524286
- Wif1 (Wnt inhibitory factor 1): IEP PMID:16488995
- Fancf (Fanconi anemia, complementation group F): disease progression, ISO PMID:15574200 | susceptibility, IMP PMID:21915857
- Foxl2 (forkhead box L2): IAGP from MouseDO
- Lepr (leptin receptor): ISO from CTD PMID:28861689
- Smad5 (SMAD family member 5): IAGP PMID:17967875
- Rarres2 (retinoic acid receptor responder (tazarotene induced) 2): ISO from CTD PMID:29653259
- Fshr (follicle stimulating hormone receptor): ISO PMID:11994539
- Cdkn2b (cyclin dependent kinase inhibitor 2B): ISO PMID:12203782
- Mgmt (O-6-methylguanine-DNA methyltransferase): ISO PMID:14970867
- Cdkn2a (cyclin dependent kinase inhibitor 2A): ISO PMID:12203782
- Fhit (fragile histidine triad gene): ISO PMID:15574200
- Ctnnb1 (catenin beta 1): IAGP from MouseDO; IAGP PMID:16488995
- Prkar2b (protein kinase, cAMP dependent regulatory, type II beta): ISO PMID:11994539
- Ptgs2 (prostaglandin-endoperoxide synthase 2): ISO PMID:11994539
- Cmklr1 (chemerin chemokine-like receptor 1): ISO from CTD PMID:29653259
- Ccnd2 (cyclin D2): ISO PMID:11994539
- St14 (suppression of tumorigenicity 14 (colon carcinoma)): ISO PMID:16439987
- Lhcgr (luteinizing hormone/choriogonadotropin receptor): IMP PMID:15967102; ISO PMID:11994539
- Bmp4 (bone morphogenetic protein 4): IEP PMID:16488995
- Sgk1 (serum/glucocorticoid regulated kinase 1): ISO PMID:11994539
- Kit (Kit proto-oncogene receptor tyrosine kinase): ISO PMID:18028988

Further genes annotated to more specific terms (4):
Akt1, Dicer1, Gnas, Tert
